inositol catabolic process (GO:0019310)
Danio rerio, FishEnrichr library GO Biological Process GeneRIF Predicted zscore

Set type: genes predicted for the term from their co-expression with genes already linked to it

Genes (94):
- acvr1l (activin A receptor, type 1 like)
- ajuba (ajuba LIM protein)
- akap12b (A-kinase anchoring protein 12b)
- amotl2a (angiomotin like 2a)
- anln (anillin, actin binding protein)
- arf1 (ARF GTPase 1)
- aspm (assembly factor for spindle microtubules)
- asz1 (ankyrin repeat, SAM and basic leucine zipper domain containing 1)
- aurka (aurora kinase A)
- caprin2 (caprin family member 2)
- ccne1 (cyclin E1)
- cdc25b (cell division cycle 25B)
- cdh1 (cadherin 1, type 1, E-cadherin (epithelial))
- cdt1 (chromatin licensing and DNA replication factor 1)
- chd8 (chromodomain helicase DNA binding protein 8)
- cnot8 (CCR4-NOT transcription complex, subunit 8)
- ctcf (CCCTC-binding factor (zinc finger protein))
- ctnna1 (catenin alpha 1)
- ctnnb2 (catenin, beta 2)
- ctsba (cathepsin Ba)
- cxadr (CXADR cell adhesion molecule)
- cyp11a1.1 (cytochrome P450 family 11 subfamily A member 1, tandem duplicate 1)
- ddx39ab (DExD-box helicase 39Ab)
- dtl (denticleless E3 ubiquitin protein ligase adapter)
- dvl2 (dishevelled segment polarity protein 2)
- ehd1b (EH domain containing 1b)
- elavl1a (ELAV like RNA binding protein 1a)
- epcam (epithelial cell adhesion molecule)
- esco2 (establishment of sister chromatid cohesion N-acetyltransferase 2)
- ezh2 (enhancer of zeste 2 polycomb repressive complex 2 subunit)
- fbl (fibrillarin rRNA 2'-O-methyltransferase)
- fermt2 (FERM domain containing kindlin 2)
- fgfr1a (fibroblast growth factor receptor 1a)
- foxh1 (forkhead box H1)
- ftr82 (finTRIM family, member 82)
- gdf3 (growth differentiation factor 3)
- gpc4 (glypican 4)
- grhl3 (grainyhead like transcription factor 3)
- gspt1l (G1 to S phase transition 1, like)
- has2 (hyaluronan synthase 2)
- hcfc1a (host cell factor C1a)
- ippk (inositol-pentakisphosphate 2-kinase)
- irag2 (inositol 1,4,5-triphosphate receptor associated 2)
- itga5 (integrin subunit alpha 5)
- jmjd6 (jumonji domain containing 6, arginine demethylase and lysine hydroxylase)
- krt8 (keratin 8)
- llgl2 (LLGL scribble cell polarity complex component 2)
- lmo7b (LIM domain 7b)
- lnx2b (ligand of numb-protein X 2b)
- mapk14a (mitogen-activated protein kinase 14a)
- micall2a (mical-like 2a)
- micall2b (mical-like 2b)
- mych (myelocytomatosis oncogene homolog)
- myh9a (myosin, heavy chain 9a, non-muscle)
- nanog (nanog homeobox)
- ncapd2 (non-SMC condensin I complex, subunit D2)
- ncaph (non-SMC condensin I complex, subunit H)
- nucleolin (nucleolin multifunctional protein)
- pak4 (p21 protein (Cdc42/Rac)-activated kinase 4)
- pard6gb (par-6 family cell polarity regulator gamma b)
- pkd2 (polycystic kidney disease 2)
- plk1 (polo-like kinase 1 (Drosophila))
- plrg1 (pleiotropic regulator 1)
- plxnb2a.1 (plexin b2a, tandem duplicate 1)
- pou5f3 (POU domain, class 5, transcription factor 3)
- prpf8 (pre-mRNA processing factor 8)
- rab8a (RAB8A, member RAS oncogene family)
- rac1a (Rac family small GTPase 1a)
- racgap1 (Rac GTPase activating protein 1)
- rarab (retinoic acid receptor, alpha b)
- rbpja (recombination signal binding protein for immunoglobulin kappa J region a)
- ror2 (receptor tyrosine kinase-like orphan receptor 2)
- sall4 (spalt-like transcription factor 4)
- sass6 (SAS-6 centriolar assembly protein)
- septin9a (septin 9a)
- slc16a1b (solute carrier family 16 member 1b)
- slc16a3b (solute carrier family 16 member 3b)
- slc43a1a (solute carrier family 43 member 1a)
- smad5 (SMAD family member 5)
- snai1a (snail family zinc finger 1a)
- snu13b (SNU13 homolog, small nuclear ribonucleoprotein b (U4/U6.U5))
- sox11b (SRY-box transcription factor 11b)
- sox19b (SRY-box transcription factor 19b)
- stm (starmaker)
- sulf1 (sulfatase 1)
- tbx16 (T-box transcription factor 16)
- tdgf1 (teratocarcinoma-derived growth factor 1)
- tjp3 (tight junction protein 3)
- tmprss4a (transmembrane serine protease 4a)
- tnpo2a (transportin 2a)
- tor1 (torsin family 1)
- uhrf1 (ubiquitin-like with PHD and ring finger domains 1)
- vangl2 (VANGL planar cell polarity protein 2)
- wls (Wnt ligand secretion mediator)
